Transcription factor: KAT7 (lysine acetyltransferase 7)
Species: Homo sapiens
Database: ChEA3 tissue library, pancreas
Content: genes co-expressed with the factor in samples of this tissue

Co-expressed genes (300):
GPLD1 ZNF333 NAV3 ZNF652 AC000367.1 EYS MAS1 PCDHB1 TRIM72 CFAP251 ZDHHC15 DMBT1L1 PXYLP1 MOBP ANKUB1 ERVFRD-1 SEC14L3 PPIAL4G KIAA0825 KASH5 ANKS1B AC002429.5 ZSWIM1 AGBL4 MEIOC
RP11-358L22.2 PRKN SYCP1 ATXN3 PIAS2 AC063976.7 CALN1 ZNF268 RGSL1 PTCHD1 CCDC148 ACSM2B TPM4P1 IBA57 CORIN PAX1 SLC24A2 CPEB1 MIR9-1HG ZNF726 MARCKSL1P2 ANGEL2 PER2 CACNA1A LETM2
TFAP4 LGI1 SLC5A5 ABHD18 EML6 CNDP1 OFD1P17 FBXO48 RP11-484L7.2 ZNF483 CDC20B INTS6 AC007040.11 RP11-386I23.1 GRM7 ZNF773 ANKRD36BP2 XKR4 ZNF100 IL5RA PGBD4 CYP1A2 ERCC4 OR2A9P B4GALNT2
TMPRSS11B SMG1P4 COL19A1 BCORP1 ARIH1 ATG7 HNRNPA3P11 ACKR2 COL28A1 ZBTB25 RBSN SIAH3 ZNF93 ATP6V0A2 LLNLF-187D8.1 GDAP2 VDAC1P8 CNR2 DPPA4 ATP8A2 TNRC6B AKAP6 FAM124A GAN HLA-DQA1
LHX9 KCTD19 SYT14 MDM4 KIAA1210 SAG GPR83 AICDA PPARA RAD51AP1P1 SPATA17 GLB1L3 ZNF876P TCP11L1 ZNF26 MAGI2 ANKRD30B TIGIT SENP2 C10orf67 TBR1 AGBL1 MS4A10 GSDMA TTLL5
CA5B AP1M1 PLCD4 ZNF99 RP5-994D16.11 TERB1 H2BC26 NFX1 KLLN DDHD1 RP11-188C12.2 DELEC1 ZNF585A FFAR2 SERAC1 STAC2 SCRG1 FAM76A TMEM239 EYA1 SPATA6 USP49 ZNF429 OAZ3 KIF6
TIGD1 DR1 KLHL33 CTD-3006G17.2 SPATA4 MYADML CNGB1 FAM110D PPIL6 SRGAP2B USP27X ZBTB20 MYO3B GSTT4 C4orf36 METTL6 SCN8A LCLAT1 HACE1 GPATCH2L RP11-74M13.4 GRIK2 TDRD12 PRPS1P2 ALG14
ZNF670-ZNF695 SUZ12P1 ZNF527 LRRC74B AC019097.7 RP11-646I6.3 ZNF577 RHOXF2B MTRNR2L4 RP11-179A10.2 WSCD1 AC138517.6 RP1-34L19.1 GARNL3 GDPGP1 DCP1A SLC1A2 AC006509.7 CT55 RP11-216M21.1 ZNF254 RP11-792A8.3 RP11-354K4.1 DCUN1D3 KB-1980E6.2
HYKK SLC60A2P1 ZNF788P ATP1A4 AC010886.2 MTRNR2L12 ABC7-42418200C9.1 EPM2A NDUFAF4P2 POTEI ARK2C OPRM1 CDKL1 BCDIN3D RP11-15G8.1 CTCFL HNRNPA1P6 ZNF284 CFAP144P1 ARID5B NAALADL2 EEF1GP3 GAPDHP39 MTPAP CTD-2538A21.1
C5orf63 UBTFL11 RP11-503N18.5 KCNV1 ANKRD45 MARVELD2 CTD-2554C21.2 ZNF280D CRB1 RP11-114M5.1 IRAK1BP1 ATP8A2P2 CHMP1AP1 RP11-863N1.4 CCDC30 ZNF492 CLCC1 CSMD1 CCR4 RND2 AC083899.1 RP13-93L13.2 TET2 CRYBB2P1 OTUD4P1
SALL3 LYPD4 RP11-157L3.11 RPL5P14 WHAMMP2 ZC3H14 PCNX2 RNASEH2B MS4A2 EEF1A1P31 CSF2RA CTSLP2 ACTG1P9 GPALPP1 CIMIP5 RNFT2 ACSF3 DCAKD PABPC1L2A NIFKP4 SULT1A1 TARM1 AKAP17BP RP11-113I24.1 TMEM192
RPL21P135 KANSL1L ZBTB8B FAM241A LRP2BP PLA2G4E RP11-93O17.2 RP11-111M22.2 KSR2 AC017078.1 AQR SLC24A5 PRDM7 ZNF66 CFAP92 SLC36A2 AC108039.1 RP11-628J14.1 CYP4A26P SLC35G3 SLC16A10 SPMIP8 ENO4 LRRC37A5P TMEM33
